TG(18:3(9Z,12Z,15Z)/22:5(7Z,10Z,13Z,16Z,19Z)/22:5(7Z,10Z,13Z,16Z,19Z))
Homo sapiens, Harmonizome dataset HMDB Metabolites of Enzymes

Link: http://www.hmdb.ca/metabolites/HMDB55341
Set type: metabolite
Association: protein-metabolite associations by manual literature curation
Measurement: association by literature curation

Genes (34):
CPT1B PNPLA3 MTTP APOA1 APOA4 PNPLA4 MGLL APOE MOGAT2 APOC3 PNLIPRP2 DGAT2 SLC27A1 PNLIP PNLIPRP1 LIPE CPT1A LPL APOA5 MOGAT1 P4HB CEL CETP CD36 MOGAT3
LIPC APOB PLB1 LIPG DGAT1 LIPA CES1 CPT2 LIPF
